# NONHSAG034905

Organism: Homo sapiens
Source: miEAA, NPInter mature

microRNAs (25):
- hsa-miR-141-3p
- hsa-miR-18a-3p
- hsa-miR-18b-5p
- hsa-miR-190a-5p
- hsa-miR-190b-5p
- hsa-miR-19b-1-5p
- hsa-miR-217-5p
- hsa-miR-218-1-3p
- hsa-miR-219a-5p
- hsa-miR-324-3p
- hsa-miR-326
- hsa-miR-330-3p
- hsa-miR-34a-3p
- hsa-miR-34c-5p
- hsa-miR-375-3p
- hsa-miR-449a
- hsa-miR-449b-3p
- hsa-miR-4676-3p
- hsa-miR-4782-5p
- hsa-miR-485-3p
- hsa-miR-506-3p
- hsa-miR-6504-3p
- hsa-miR-6884-5p
- hsa-miR-892c-3p
- hsa-miR-9-5p
